Lung v1-L1-CD14+ Monocyte
Homo sapiens, Enrichr library Azimuth 2023

Set type: marker genes of a cell type
Resource: https://azimuth.hubmapconsortium.org/

Genes (9):
- CD300E (CD300e molecule)
- CD99 (CD99 molecule (Xg blood group))
- CSF3R (colony stimulating factor 3 receptor)
- CTSS (cathepsin S)
- FCN1 (ficolin 1)
- METTL9 (methyltransferase 9, His-X-His N1(pi)-histidine)
- S100A12 (S100 calcium binding protein A12)
- S100A8 (S100 calcium binding protein A8)
- VCAN (versican)
